Gene set: ERG 20887958 ChIP-Seq HPC-7 Mouse
Species: Mus musculus
Database: Enrichr library ChEA 2022
Study: PMID:20887958
Set type: target genes near binding peaks of a transcription factor in ChIP experiments
Resource: https://maayanlab.cloud/chea3/

Genes (1486):
Aagab, Aars2, Abcc1, Abcg1, Abhd1, Abhd11, Abhd13, Abhd15, Abhd5, Abi2, Acadsb, Acap3, Acbd3, Acbd5, Aco1, Acot9, Acsl1, Acsl5, Actl6a, Actr5, Actr8, Acvr2a, Adam10, Adat2, Adck2,
Adcy6, Aen, Afmid, Agbl3, Agbl5, Agpat1, Agpat4, Agpat5, Agps, Ak2, Akap9, Akirin2, Aldh4a1, Aldh9a1, Alg1, Alg10, Alg11, Alg14, Alg5, Alg8, Alkbh8, Alms1, Alox5ap, Ammecr1l, Amz2,
Anapc13, Ankfy1, Ankrd27, Ano8, Anp32b, Anp32e, Anxa11, Ap2s1, Ap4e1, Ap4m1, Ap4s1, Apbb1ip, Arf6, Arfgap2, Arhgap30, Arhgef2, Arid4a, Arid5a, Arl10, Arl11, Arl4d, Arl6ip4, Arl8a, Armcx1, Arnt,
Arpc4, Arpc5, Arpp19, Asb1, Asb3, Ascc1, Ascc3, Asf1b, Aspm, Aspscr1, Asxl1, Atf4, Atf7ip, Atg2a, Atg3, Atg4c, Atg4d, Atg5, Atg7, Atic, Atl1, Atmin, Atp10a, Atp10d, Atp13a1,
Atp13a2, Atp6v1b2, Atp6v1c1, Atp6v1f, Atp6v1g1, Atpaf1, Atrip, Atxn7, Atxn7l1, Aurkb, Avl9, Azi2, B4galt3, Bach1, Baiap2, Bambi, Banp, Batf3, Bbc3, Bbs12, Bbs5, Bcas2, Bcat2, Bckdk, Bcl11a,
Bcl7a, Bclaf1, Bco2, Bfar, Bicd1, Bicd2, Blmh, Blvra, Bmpr2, Bpgm, Brcc3, Brpf1, Bsdc1, Bsg, Btg1, Btnl2, Bub3, C1galt1, Cab39l, Cables1, Calu, Cand2, Capn1, Capn7, Casd1,
Casp6, Casp7, Casp8, Casp9, Cbfb, Cblc, Cbr4, Cbx1, Cbx2, Cby1, Ccdc12, Ccdc125, Ccdc14, Ccdc142, Ccdc159, Ccdc25, Ccdc50, Ccdc6, Ccdc71, Ccdc87, Ccdc93, Ccdc97, Ccl2, Ccm2, Ccnc,
Ccnd3, Ccndbp1, Ccng2, Ccnjl, Ccnk, Ccno, Ccnt2, Ccnyl1, Cct7, Cd151, Cd164, Cd200r1, Cd244a, Cd320, Cd34, Cd4, Cd84, Cdc25b, Cdc42bpg, Cdc42ep1, Cdc7, Cdca7, Cdca7l, Cdk17, Cdk4,
Cdk8, Cdkn1a, Cdnf, Cds2, Cebpb, Cela1, Cenpa, Cenpn, Cep192, Cep250, Cep55, Cercam, Cetn3, Cfl1, Cflar, Chaf1b, Chchd1, Chchd5, Chchd7, Chd1, Chd4, Chd7, Chek2, Chka, Chmp1b,
Chrac1, Chst12, Chsy1, Churc1, Cic, Cirbp, Clasp1, Clic5, Clk2, Cln8, Clpb, Clpp, Clpx, Clspn, Clybl, Cmas, Cmpk2, Cnih3, Cnih4, Cnnm3, Cnnm4, Cnot3, Cnr2, Cntln, Coasy,
Cog5, Col14a1, Commd5, Commd7, Copb2, Cops4, Cops6, Cops7b, Cops8, Coq10b, Cox11, Cox5b, Cpeb2, Cpox, Crcp, Crebzf, Creg1, Cript, Cryz, Cs, Csnk1g3, Csnk2a1, Cstb, Cstf2t, Ctdsp1,
Ctdsp2, Ctnnb1, Ctr9, Ctsb, Ctu1, Cul7, Cux1, Cwc15, Cyb5b, Cyb5r1, Cyfip1, Cyp20a1, Cyth4, D2hgdh, Daam1, Dand5, Dbr1, Dbt, Dcaf11, Dcaf13, Dcaf17, Dcaf7, Dcaf8, Dcp1a, Dcp1b,
Dcp2, Dctd, Dctn5, Ddost, Ddx11, Ddx31, Ddx49, Ddx59, Dennd2d, Dennd4c, Dera, Dhcr24, Dhfr, Dhrs7b, Dhrs9, Dimt1, Dkc1, Dlec1, Dlst, Dlx1, Dmrta2, Dnaja3, Dnajb1, Dnajb14, Dnajb6,
Dnajc10, Dnajc5, Dnajc8, Dnase1l1, Dnm2, Dnmt3a, Dok2, Dpcd, Dpm2, Dpm3, Dr1, Drc8, Dtd1, Dtwd1, Dtx2, Dusp10, Dusp2, Dusp28, Dusp4, Dusp5, Dynlrb1, E2f6, E2f7, Ebna1bp2, Echdc1,
Edc3, Eef1b2, Eef1g, Eef2, Eeig1, Efr3a, Egr1, Eif1ad, Eif1ax, Eif1b, Eif2ak3, Eif2ak4, Eif2b5, Eif3b, Eif4e2, Eif4enif1, Eif4g1, Eif5b, Elac2, Ell2, Elmo3, Elovl5, Elovl6, Elovl7, Emb,
Eml3, Endog, Enoph1, Ensa, Entpd4, Entpd7, Eny2, Epc2, Ephb4, Epm2a, Epm2aip1, Ercc1, Ercc4, Ercc5, Ercc6, Ercc8, Erp29, Esrrg, Etnk1, Etv6, Exd2, Exog, Exosc10, Exosc2, Exosc4,
Exosc5, Exosc6, Exosc7, Exosc9, Eya3, F12, F2rl2, F5, Fads1, Fads2, Fads3, Faf1, Fam107b, Fam120b, Fam174a, Fam181b, Fam43a, Fam53b, Fam53c, Fam72a, Fam76b, Fam98b, Fancl, Far1, Farp2,
Fastkd2, Fau, Fbxl14, Fbxl4, Fbxl8, Fbxo21, Fbxo22, Fbxo25, Fbxo36, Fbxo48, Fbxo8, Fbxw5, Fcf1, Fgd2, Fgfr1, Fgfr1op2, Fhl3, Fip1l1, Fis1, Fmn2, Fmr1, Fosl2, Foxk2, Frat1, Fuca1,
Fuca2, Fus, Fut8, Fzd2, G2e3, Gabarap, Gabarapl2, Gabbr1, Galnt1, Galnt11, Galnt2, Galnt4, Ganc, Gata2, Gclm, Gdi1, Gdpd5, Gem, Gfm2, Ggt5, Galt, Gimap1, Gins1, Gjd3, Glcci1,
Gle1, Glipr2, Glrx2, Glul, Gmip, Gmppa, Gmpr, Gmps, Gna13, Gng10, Gng11, Gng5, Gnl1, Gnl2, Gnpat, Golga2, Golga3, Golph3, Gon4l, Gpaa1, Gpatch3, Gpatch4, Gpd1, Gpd2, Gpr107,
Gpsm3, Gpx4, Grhpr, Gripap1, Grk5, Grm4, Grn, Grpel1, Gse1, Gsg1, Gsto1, Gtf2a2, Gtf2b, Gtf2h5, Gtse1, Gsr, Gzf1, Hace1, Hbp1, Hcfc2, Hcls1, Hddc2, Heatr6, Hemk2, Herc1,
Herc6, Herpud1, Hexa, Hgs, Hhex, Hic1, Hif1a, Higd2a, Hivep1, Hmg20a, Hmgb2, Hmgcl, Hmgxb3, Hmox1, Hnrnph1, Hnrnpl, Hnrnpr, Hoxd8, Hpcal1, Hps6, Hsd17b4, Hsd3b7, Hspa5, Hspa8, Hspb9,
Hspbap1, Htt, Huwe1, Icam4, Icmt, Idh3a, Idh3b, Idi1, Ier3ip1, Iffo1, Ifit2, Ifitm2, Ifnar2, Ifngr1, Ift122, Ift140, Ift52, Imp3, Igfbp4, Il10rb, Il17ra, Il18rap, Il21r, Il3ra, Il6,
Il6st, Ilf3, Immt, Impa2, Inf2, Ing3, Inpp5d, Rif1, Ints4, Invs, Ipo5, Ipp, Iqcb1, Irak1bp1, Ireb2, Irf1, Irf2bp1, Irf9, Isl2, Itch, Itga4, Itga6, Itgad, Itgb3, Itm2c,
Itpr1, Itpr3, Ivns1abp, Jmjd7, Jmjd8, Jtb, Kat2b, Katna1, Kbtbd7, Kbtbd8, Kctd2, Kctd21, Kctd7, Kctd9, Kdelr2, Kdm1b, Kdm5a, Kdm5c, Khnyn, Kif21b, Kif3a, Klc1, Klf11, Klhdc1, Klhl15,
Klhl24, Klhl25, Klhl36, Kpna1, Kptn, Krabd3, Krit1, Kti12, L3mbtl2, Lamp1, Lap3, Laptm4b, Larp4, Lars2, Lclat1, Ldlr, Leo1, Leprot, Lias, Limd2, Lims1, Lin9, Lipt1, Lipt2, Llgl1,
Llph, Lmbrd1, Lonp1, Lpar6, Lpgat1, Lpin2, Lpo, Lrch3, Lrfn1, Lrp11, Lrrc20, Lrrc24, Lrrc56, Lrrc8b, Lrrcc1, Lrrfip1, Lrrk2, Lrwd1, Lsm10, Luc7l, Ly96, Lyl1, Lypla1, Lyrm2, Mad2l2,
Maff, Bap1, Malt1, Man2b1, Manba, Manbal, Map2k3, Map2k7, Map3k3, Mapk14, Mapk9, Mapre1, Marcksl1, Pcm1, Mblac1, Mcee, Mcl1, Mcm5, Mcoln1, Mcph1, Mctp1, Mcts1, Mcts2, Mdh2, Mecr,
Med13l, Med28, Med7, Med8, Med9, Melk, Mettl8, Mettl9, Mfn1, Mga, Mgat5, Mib1, Mical1, Micall1, Mier1, Mier3, Minpp1, Mios, Mipep, Mks1, Mlycd, Mns1, Mgat1, Mgat2, Mon1b,
Morc3, Mpg, Mpnd, Mprip, Mrpl10, Mrpl14, Mrpl23, Mrpl28, Mrpl33, Mrpl36, Mrpl4, Mrpl44, Mrpl55, Mrps15, Mrps31, Mrps5, Mrrf, Msl1, Msl2, Msn, Msrb2, Mta2, Mta3, Psap, Mtdh,
Mtf1, Mtfmt, Mtfr1, Mtg1, Mthfd1, Mthfd2l, Mtmr2, Mto1, Mtpap, Mtrf1l, Mtx2, Mul1, Mybl2, Myl12b, Myl4, Myo1h, Myo6, Mypop, Naa20, Naa25, Naca, Nagk, Naglu, Nampt, Nanos1,
Nans, Nap1l4, Napsa, Narf, Nars2, Nbeal1, Nbn, Nbr1, Ncaph2, Ncbp1, Ncoa3, Ndfip1, Ndfip2, Ndufa11, Ndufa7, Ndufaf3, Ndufc2, Ndufv3, Nedd4, Nek1, Neu1, Nfix, Nfrkb, Nfu1, Nfx1,
Ngly1, Ngrn, Nherf1, Nhlrc2, Ninj1, Nipsnap3b, Nkap, Nme7, Nol12, Myc, Nolc1, Nom1, Notch4, Npat, Nr2c1, Nr2c2, Nr2c2ap, Sf1, Nrap, Nras, Nrm, Nrp2, Nsun2, Nt5dc3, Nt5m,
Nubp1, Nubpl, Nucks1, Nudt16l1, Nudt18, Nudt5, Nudt8, Nufip1, Numa1, Nup155, Nup93, Nus1, Nxf1, Nxt2, Ocel1, Ociad1, Odc1, Odf2l, Ogdh, Ogfod2, Ogfr, Orai3, Osbp, Osbpl2, Osgepl1,
Ostm1, Otud5, Oxa1l, Oxct1, P4ha1, Paics, Paip1, Palld, Pank2, Pank4, Paox, Paqr7, Parm1, Parp1, Parp11, Parp4, Parp9, Patl1, Patz1, Pbrm1, Pcbd2, Pcdh7, Pcif1, Pck2, Pcmtd1,
Pdcd11, Pdia6, Pdk1, Pdp2, Pdss1, Pdxp, Pef1, Peli1, Pepd, Pet117, Pex11b, Pex19, Pex6, Pf4, Pfdn5, Pfn1, Pgls, Pgm1, Pgm2l1, Phax, Phf12, Phf14, Phf20, Phlda1, Phtf1,
Pi16, Pi4k2a, Pi4k2b, Pias2, Pias3, Pick1, Pigk, Pigs, Pigt, Pim2, Pip5k1c, Pitpna, Pitrm1, Pkmyt1, Pknox1, Plcg1, Plcg2, Pld4, Plekha4, Plekhh1, Plin1, Plscr1, Plscr4, Plxna2, Plxna3,
Pmpcb, Pms2, Pmvk, Pnkp, Pnp, Pnpla2, Pnpla8, Poc1a, Pofut4, Pogz, Poll, Polr1b, Rpa2, Polr2c, Polr2j, Polr2k, Polr3k, Pop1, Ppan, Ppib, Ppil6, Ppp1cb, Ppp1r10, Ppp1r15b, Ppp1r7, Ppp2r1b,
Ppp3ca, Pprc1, Ppt1, Prdx1, Prep, Prkaa1, Prkab2, Prkar1a, Pkd1, Prkdc, Prmt1, Prmt3, Prnp, Prpf39, Prpf8, Prps1, Prr7, Prtg, Prtn3, Psma2, Psma5, Psmb2, Psmc3, Psmd3, Psmd9,
Psmg4, Psrc1, Pstk, Pstpip1, Ptafr, Ptdss1, Pter, Ptges3, Ptgr2, Ptgs1, Ptp4a2, Ptpn22, Ptpra, Ptpre, Pttg1ip, Pum1, Purb, Pus10, Pus3, Pxn, Pyroxd1, Qtrt1, R3hdm1, Rab22a, Rab26,
Rab27a, Rab2a, Rab33b, Rab35, Rab38, Rab3gap1, Rab3il1, Rab4a, Rab8a, Rabep1, Rabep2, Rabif, Rad23b, Rae1, Ralgapb, Raly, Ramp2, Ranbp2, Rap2b, Rapgef3, Rasa4, Rasl10a, Rbm22, Rbm25, Rbm45,
Rbmx2, Rbpms2, Rc3h1, Rcn2, Rcor1, Rcor2, Rdh12, Rdh14, Rdh5, Rdx, Rfc2, Rfc4, Rfk, Rfx1, Rgp1, Rhbdd2, Rhoh, Ric8b, Rmi1, Rnaseh1, Rnaseh2b, Rnaseh2c, Rnf103, Rnf114, Rnf122,
Rnf13, Rnf135, Rnf138, Rnf145, Rnf150, Rnf167, Rnf170, Rnf19b, Rnf215, Rnf34, Rnf4, Rnf40, Rnf41, Rngtt, Rnmt, Rnps1, Rpl10, Rpl10a, Rpl13, Rpl14, Rpl17, Rpl21, Rpl22, Rpl24, Rpl26,
Rpl35a, Rpl37a, Rpl4, Rpl5, Rpl7a, Rpl7l1, Rplp0, Rpn1, Rpn2, Rpp14, Rps15, Rps16, Rps19bp1, Rps21, Rps23, Rps24, Rps27l, Rps5, Rpsa, Rpusd2, Rrm1, Rrm2, Rrs1, Rsbn1, Rspry1,
Rtn4, Rtn4ip1, Rttn, Rufy2, Ruvbl1, S100a13, S100a4, S1pr4, Samd8, Samm50, Saxo6, Scamp2, Scamp3, Scamp4, Scap, Scfd1, Scgb1c1, Scly, Scmh1, Scml4, Scrn2, Scube1, Sdc1, Sdccag8, Sdf4,
Sdhb, Sec11c, Sec23b, Sec23ip, Sec61b, Sec62, Seh1l, Sema7a, Serpinb2, Serpinb9, Serpini1, Sertad1, Sertad2, Sesn1, Sesn3, Set, Setd6, Setx, Sf3a1, Sfpq, Sfxn1, Sfxn2, Sgsm3, Sh2d5, Sh3bp1,
Shank1, Shc1, Shisa2, Shpk, Shprh, Sik3, Sike1, Sipa1l1, Sirpa, Sit1, Six5, Slain2, Dda1, Slc19a2, Slc1a5, Slc20a2, Slc25a12, Slc25a24, Slc25a26, Slc25a40, Slc30a6, Slc35a2, Slc35a4, Slc35b4, Slc43a2, Slc43a3,
Slc45a3, Slc5a3, Slc9d1, Sltm, Slu7, Smarcad1, Smarcal1, Smarcc1, Smarcc2, Smc1a, Smc2, Smc6, Smg5, Smg6, Smo, Smpd1, Smyd4, Smyd5, Snapc3, Snapc5, Snip1, Snrk, Snrnp25, Snrnp35, Snrnp48,
Snrpa1, Sntb2, Snx13, Snx2, Snx24, Snx30, Snx4, Soat2, Sod1, Sod2, Sord, Sp140, Spag1, Spag4, Spats2, Spg7, Spire2, Spop, Spsb3, Sqle, Srd5a3, Srebf2, Sri, Srp19, Srp9,
Srrm2, Ssbp2, St7l, Stard3, Stard7, Stat2, Stat4, Stat6, Stim1, Stk10, Stk16, Stk35, Stk40, Stmn1, Stradb, Strap, Stx16, Stx18, Stx1b, Sucla2, Suclg1, Sufu, Sun1, Supt3, Surf1,
Sv2a, Swap70, Synrg, Tab1, Tacc3, Taco1, Tada1, Taf1, Taf1d, Tagln2, Taldo1, Tank, Tap2, Tapbp, Tas1r3, Tax1bp1, Tbc1d1, Tbc1d20, Tbc1d30, Tbc1d9, Tbc1d9b, Tbca, Tbcc, Tbp, Tbrg4,
Tbx3, Tcerg1, Tchp, Terf1, Terf2ip, Tes, Tfdp2, Tgfbr1, Tgif2, Thap6, Thnsl1, Thpo, Thtpa, Tia1, Tifa, Tigd2, Timm17b, Timm22, Timm8b, Tipin, Tkt, Tlcd1, Tm2d2, Tm2d3, Tm6sf1,
Tm9sf4, Tmbim6, Tmco1, Tmed9, Tmem106b, Tmem123, Tmem128, Tmem143, Tmem14a, Tmem154, Tmem160, Tmem161b, Tmem165, Tmem185b, Tmem208, Tmem223, Tmem42, Tmem43, Tmem60, Tmem62, Tmem63a, Tmem80, Tmem86a, Tmem87b, Tmem9,
Tmx3, Tnfsf9, Tnk1, Tnks2, Tnni2, Tnni3, Tnnt1, Tnpo2, Tnrc6a, Top1, Tor2a, Tox4, Tpm4, Tprn, Tpt1, Traf3ip2, Traip, Trappc1, Trappc2l, Trappc5, Trappc6a, Treml2, Triap1, Trim11, Trim16,
Trim24, Trim25, Trim26, Trim28, Trim33, Trim37, Trim58, Trim7, Trip10, Trmt1, Trmt61a, Trmu, Trnau1ap, Trpt1, Trub1, Tsc1, Tspan4, Tspan5, Tspyl4, Tsr1, Ttk, Ttc21a, Ttc33, Ttc39c, Ttl,
Ttll4, Ttyh2, Tuba8, Tubg1, Tubgcp4, Tufm, Tut1, Twf2, Txndc15, Txnl4a, Txnrd1, Txnrd2, Tysnd1, U2af2, Ubap1, Ubash3a, Ubb, Ube2f, Ube2g2, Ube2k, Ube2r2, Ubfd1, Ubp1, Ubqln4, Ubxn2b,
Ucp2, Uhrf2, Ulk3, Ung, Uqcrc1, Use1, Uso1, Usp16, Usp19, Usp33, Usp37, Usp4, Usp48, Uspl1, Vamp1, Vapb, Vav3, Vcl, Vdac2, Vegfc, Vezf1, Vhl, Vipr1, Vipr2, Vps16,
Vps33b, Vps36, Vps37c, Vps8, Wars2, Wdr11, Wdr24, Wdr25, Wdr36, Wdr41, Wdr48, Wdtc1, Whamm, Wsb2, Wwp2, Xbp1, Xiap, Xpo1, Xrcc5, Xrcc6, Xtbd1, Xylb, Yeats2, Yipf6, Ykt6,
Yme1l1, Yod1, Ythdf3, Ywhae, Ywhah, Zbtb1, Zbtb11, Zbtb39, Zbtb44, Zbtb7a, Zbtb9, Zc3h18, Zcchc14, Zcchc2, Zcchc7, Zcwpw1, Zdhhc13, Zdhhc2, Zfand2b, Zfc3h1, Zfr, Zfr2, Zfyve19, Zfyve27, Zgpat,
Zkscan1, Zmat2, Zmiz1, Zmym2, Znrf2, Zscan12, Zscan21, Zswim1, Zswim3
